Organism: Homo sapiens
Source: ChEA3 tissue library, osteoblast
Content: genes co-expressed with the factor in samples of this tissue

Co-expressed genes (300):
ARID1B, RBM15B, DNMT3A, ZNF746, GOLGA3, UBE4B, THRAP3, MID1IP1, ADAMTS9, ZBED1, CHD4, RHOBTB1, LBH, PRR14L, ID3, TIGD2, MED13L, MSL2, ZNF324B, HDAC5, AMOTL2, SLC16A7, DENND2B, SARM1, LAMA4,
SLC35F6, PCDH18, ZNF236, KPNA6, MEIS3P1, LIX1L, BRD1, PPP1R26, ATXN1, ROBO1, MID2, KANSL1, NID2, NUTM2B, TMX2P1, THSD7A, FBXO46, SOX4, TXLNA, SNX18, ARID5B, TCF4, SNX27, PTPRS, TRIM35,
COL1A2, NBPF2P, PPP1R9B, NFIA, EHMT1, ANXA11, ZZEF1, ZFP64, ZNF407, PUM1, NSD1, DZIP1L, LMTK2, REV3L, ZNF516, RELL1, KIAA1614, ABCA5, CARMIL1, PHF2, AKNA, TSPYL5, HERC2, MGA, YEATS2,
ETV6, DOCK11, EBF1, PTPN13, ADCY9, CTBP1, FBH1, ZRANB1, KDM5A, C1QTNF6, DOCK1, FAM53B, PELI2, JRK, NCOR1, HUWE1, USP51, DYRK1A, AC096949.1, AKR1E2, RP11-775J23.2, RP11-572F4.1, CSNK1A1, JAK1, RAP2B,
BRF1, PPP1R3D, ZBTB10, TNRC6B, GNL3L, DIDO1, DNAJC14, LENG9, RP1-283E3.4, VPS13D, RNF216, ARMC5, TULP4, DGCR2, INO80, TNRC18, KMT2C, SOCS3, RC3H1, FAM193A, ZNF786, DIAPH2, RP11-458D21.5, HERC1, ZXDA,
SPECC1L, UBR5, LIG3, MIDEAS, MAVS, CTDP1, HSPB2-C11orf52, LETM1, DLG5, CHD8, HCFC1, DDX6, FANCF, DSE, TMCC1, PSMD10P3, ARHGAP10, ARHGEF11, INSR, ZNF324, MTMR4, ATP8B2, PATJ, SBF1, RREB1,
B3GNT9, TET2, STAT3, ST3GAL1, SEC63P1, ATAD2B, RP11-296A18.5, RP11-449H3.3, TMEM92, DLG3, RP11-98J23.2, EIF4BP5, LAMC1, TWIST1, NNT, PABPC1P1, ZNF658, ALDH2, RAF1P1, MARCKS, WWC3, POR, ZNF221, ASH1L, FOXP1,
RP13-39P12.2, AC023908.1, RP11-574F21.3, FRRS1, RP11-154D3.1, TTC28, FRAS1, KAT6A, SLC35E2A, RP11-1264N5.1, TRAPPC9, PI4KA, NHSL1, FBXL14, GCN1, KIAA0513, KLF9, TMPPE, CTB-179I1.1, ZNF74, RBMS3, ZC3H11A, RP11-28O3.1, SNRK, SEPTIN7P1,
PGM5, ZNF8, POMK, KLHL42, ZNF490, DIP2C, C4BPAP2, CDK13, KRABD2, NINL, IRGQ, OSBPL5, FAM110B, RP11-95P9.1, HECTD1, WDR7, AP5B1, SMAD4, TRIM17, PHC1P1, COL16A1, CYP2T1P, POU5F1P4, ZNF623, TEAD2,
HELZ, ZNF362, IPO8P1, TMEM185B, AC007279.2, CTC-454I21.3, AC010240.2, RIPK1, COL3A1, ZNF587B, AC093724.2, RBM15, KRT18P60, BCL9L, DHRS3, DPYSL2, RGS13, ZSCAN25, SULF1, PRICKLE3, CC2D1B, PTEN, SETDB1, ZNF264, FBXO21,
GAN, ARHGAP20, USP22, CUX1, ADCY3, PIKFYVE, FAM114A1, TNRC18P1, USF3, TBC1D9, KIRREL1, CREBBP, TCF20, ERBB2, ZBED6, CXCL12, FZD4, ZKSCAN2, RPL7P52, PSMD10P1, SYDE2, ZNF785, SZT2, CSNK1G2P1, STXBP5,
ZBTB3, ARID1A, ZDHHC7, NACC2, ARID2, SLC9A9, NCK2, ALMS1, RP11-680G24.4, CTD-2146O16.1, CTNND1, INVS, TMEM43, RNASEL, ZNF805, CLASP1, TECPR2, ZNF792, IRS1, EGFR, CH17-64J14.4, UBR2, NUTM2G, SHROOM3, RP11-525G12.1

Transcription factor: FOXK1 (forkhead box K1)
